Organism: Homo sapiens
Source: ChEA3 tissue library, retina
Content: genes co-expressed with the factor in samples of this tissue

Co-expressed genes (300):
TEAD3 ZYX PDLIM7 AFAP1 SHOX2 CTXN1 SH3BP4 ILK YKT6 TLN1 VASP CCN1 SH3RF1 SPEG FLNA LRRC8E MYL12A ARF4 TRIM62 TAGLN2 TGFB1I1 ALDH1B1 ARHGEF10 LRP12 VCL
CD151 CAPN2 TRAM2 ACTN4 ARPC2 UCN2 ULBP2 ITGA5 ACTN1 MYADM FLOT1 RHBDF1 TOR4A PLK3 PPRC1 STARD5 TNFRSF12A ACTB THOC6 TAX1BP3 TPM4 RHOA AVEN FHL3 ARPC4
ZNF703 ZDHHC7 NEXN TPM2 DOK1 TUFT1 SEMA6B TMEM256-PLSCR3 CAP1 KCTD5 TNFRSF10B FHOD1 CTTN NKX2-5 SPAG1 EDEM1 CLCF1 MAPKAPK2 ITGB5 PLCB3 TPM1 PAWR CLIC4 BAX ITGA3
MSN SZRD1 DAPK3 FOXA1 RAI14 CKLF-CMTM1 CNN2 GANAB EHD2 TAF13 TP53 NIBAN2 MEGF6 MAFG SLC29A1 BAG3 CHPF2 SEC24D PPP1R18 CAVIN1 AXL MSRB3 SPATC1L CHST3 SPOCD1
GTF2E2 FAM86DP MAP2K3 MYOF ACTR3 ADAM9 TCF3 CGB7 NRBF2 FOXC2 PVR GAR1 NANS UBE2J2 PLPP4 EMP3 C11orf24 PALLD ENTPD7 PDCD1LG2 CALHM2 LRRC42 TMEM43 CFL1 GJD3
SYDE1 KRT81 GAS6 SEC61A1 REXO2 CSPG4 LMNA RRAS DCBLD1 ADAT3 ACTR2 GALNT2 NR0B1 GS1-44D20.1 LZTS2 RAC1 HDAC7 LOXL2 QSOX1 TUBB6 ABRAXAS2 WDR1 CORO1C PABPC4 HCG4P3
SF3B4 DYNLT4 CITED2 S100A16 DLC1 RNPEP NGF NDST1 FHL2 UTP3 AJUBA DYSF SLC75A1 DGKZ TWIST1 MAPK12 PLIN3 LAMP1 ERLIN1 FERMT2 STEAP3 FAM114A1 PARVA SYNC CALU
HACD2 GNB2 PLS3 IRAK1 ARCN1 ALG1L6P ARPC5 NAT1 MGAT4B WNT5B RRS1 CCDC102A PPP1R14B LIMS1 POFUT2 GNA12 ETHE1 ARHGEF1 PTGER4 TICAM1 GNG12 PSMD4P1 CHIC2 PALM2AKAP2 CCDC71L
PLK2 ADRA1B NHSL3 CREB3L2 REEP4 SWAP70 EHD1 ERCC2 GPR176 UGDH IGFBP7 GATA6 GLIPR1 SERPINE1 MAP7D3 OXSR1 ALDH18A1 CBR3 AC093616.4 PHLDA2 RGS3 ATP8B2 RSU1 PPP1R9B C12orf75
GDF6 FRMD6 ANXA2 PKP2 CCDC9B MYL9 RAB43 GNPNAT1 ITGB1 PXDN ARHGDIA RP11-5A19.5 MYH9 DLG1 HEXIM1 KCNIP3 LMO7 RAVER1 FAS STC2 ATP8B1 MSANTD3 VAMP5 ADAMTS12 SYPL1
SLC10A3 DGKQ MXRA8 FOSL1 MBOAT7 STK17B GCSAM EIF5A B3GNT9 LUZP1 RARG STBD1 ABC13-48559800H2.1 RNASEH1 SHKBP1 ARSJ ULBP3 RAB32 GBP1 MED10 NIPA2 ARPC1B LAMC1 REEP3 ANO10
LRRFIP1 SLC35A2 CCDC137 CANT1 EIF4EBP1 NACC1 SLC45A3 NUTF2 SPSB1 AP5B1 SLC25A43 EIF2AK4 EVA1A SLC16A13 CSK HMGA1 PRICKLE4 DEGS1 S100A3 MPZL1 HTR1D SMPD4 CDC42EP1 RP11-550F7.1 DBNL

Transcription factor: SRF (serum response factor)
